advanced sleep phase syndrome 3
Mus musculus, Alliance of Genome Resources disease annotations

An advanced sleep phase syndrome that has material basis in heterozygous mutation in the PER3 gene on chromosome 1p36.23.

Identifier: DOID:0110013
Synonyms: familial advanced sleep phase syndrome 3; FASPS3; PER3-RELATED CONDITION
Parent terms: is a advanced sleep phase syndrome; is a genetic disease
Evidence codes: IEA electronic annotation

Associated genes (1):
- Per3 (period circadian clock 3): implicated via orthology, IEA based on PER3 (Hsa)
